# ABplpaaappap

Organism: Caenorhabditis elegans
Source: Alliance of Genome Resources curated wild-type expression

embryonic cell

Genes expressed here (3):
- egl-18 (Putative transcription factor egl-18): (Nematoda Life Stage, in situ reporter) PMID:11532911
- elt-6 (Transcription factor elt-6): (Nematoda Life Stage, in situ reporter) PMID:11532911
- ten-1 (EGF-like domain-containing protein;Teneurin-1;Tox-GHH domain-containing protein): (Nematoda Life Stage, in situ reporter) PMID:15936327

Identifier: WBbt:0006291
Parent terms: is a apoptotic cell; is a embryonic cell
